Organism: Arabidopsis thaliana
Source: Gene Ontology annotations
Aspect: molecular function
Evidence codes: IEA electronic annotation

Genes annotated directly (2):
- AT2G21250 (NAD(P)-linked oxidoreductase superfamily protein): enables, IEA
- AT2G21260 (NAD(P)-linked oxidoreductase superfamily protein): enables, IEA

GO term: aldose-6-phosphate reductase (NADPH) activity
Catalysis of the reaction: D-glucitol 6-phosphate + NADP+ = D-glucose 6-phosphate + H+ + NADPH.
Identifier: GO:0047641
Parent terms: is a oxidoreductase activity, acting on the CH-OH group of donors, NAD or NADP as acceptor
